PVT1
Homo sapiens, miEAA, NPInter precursor

microRNAs (6):
hsa-mir-107, hsa-mir-150, hsa-mir-24-1, hsa-mir-29c, hsa-mir-448, hsa-mir-6838
